Curated Gene Ontology annotations of one organism
Evidence codes: EXP inferred from experiment

dUTP diphosphatase activity (molecular function, GO:0004170)
- gag-pro (Gag-Pro polyprotein): enables, EXP PMID:8091672
- gag-pro-pol (Gag-Pro-Pol polyprotein): enables, EXP PMID:8091672

Organism: Mouse mammary tumor virus (STRAIN C3H)
